Gene set: regulation of gene silencing
Species: Danio rerio
Database: FishEnrichr library Phenotype GeneRIF Predicted zscore
Set type: genes predicted for the term from their co-expression with genes already linked to it

Genes (53):
- gas7a (growth arrest specific 7a)
- dtnba (dystrobrevin, beta a)
- mybpc1 (myosin binding protein C1)
- myo18aa (myosin XVIIIAa)
- abrab (actin binding Rho activating protein b)
- tnni2a.4 (troponin I type 2a (skeletal, fast), tandem duplicate 4)
- col4a6 (collagen, type IV, alpha 6)
- ppp3ca (protein phosphatase 3, catalytic subunit, alpha isozyme)
- gja2 (gap junction protein, alpha 2)
- epas1b (endothelial PAS domain protein 1b)
- sgca (sarcoglycan, alpha)
- smyd1b (SET and MYND domain containing 1b)
- vdac2 (voltage-dependent anion channel 2)
- mylpfa (myosin light chain, phosphorylatable, fast skeletal muscle a)
- ldb2a (LIM domain binding 2a)
- capzb (capping actin protein of muscle Z-line subunit beta)
- ppp2r3a (protein phosphatase 2, regulatory subunit B'', alpha)
- itgb1a (integrin subunit beta 1a)
- tbx15 (T-box transcription factor 15)
- chrnd (cholinergic receptor nicotinic delta subunit)
- pvalb7 (parvalbumin 7)
- rtn4a (reticulon 4a)
- frem3 (Fras1 related extracellular matrix 3)
- styxl2 (serine/threonine/tyrosine interacting like 2)
- trim63a (tripartite motif containing 63a)
- sgcd (sarcoglycan, delta (dystrophin-associated glycoprotein))
- atp1a2a (ATPase Na+/K+ transporting subunit alpha 2a)
- dyrk1b (dual specificity tyrosine phosphorylation regulated kinase 1B)
- rbm24b (RNA binding motif protein 24b)
- actn3a (actinin alpha 3a)
- pdlim7 (PDZ and LIM domain 7)
- mul2 (mitochondrial E3 ubiquitin protein ligase 2)
- nme2b.2 (NME/NM23 nucleoside diphosphate kinase 2b, tandem duplicate 2)
- cav3 (caveolin 3)
- tnnt3a (troponin T type 3a (skeletal, fast))
- tmod4 (tropomodulin 4 (muscle))
- col4a5 (collagen type IV alpha 5 chain)
- gpib (glucose-6-phosphate isomerase b)
- rapsn (receptor-associated protein of the synapse, 43kD)
- egfl6 (EGF like domain multiple 6)
- ngs (notochord granular surface)
- stac3 (SH3 and cysteine rich domain 3)
- mybpc2b (myosin binding protein Cb)
- lrp5 (low density lipoprotein receptor-related protein 5)
- ntn5 (netrin 5)
- slc6a5 (solute carrier family 6 member 5)
- mef2ca (myocyte enhancer factor 2ca)
- ryr1a (ryanodine receptor 1a (skeletal))
- vgll2a (vestigial-like family member 2a)
- rtn4b (reticulon 4b)
- smyhc1 (slow myosin heavy chain 1)
- gapdh (glyceraldehyde-3-phosphate dehydrogenase)
- myhz2 (myosin, heavy polypeptide 2, fast muscle specific)
